GO term: calcium,diacylglycerol-dependent serine/threonine kinase activity
Species: Danio rerio
Database: Gene Ontology annotations
Description: Calcium-dependent catalysis of the reaction: ATP + a protein = ADP + a phosphoprotein. This reaction is activated in the presence of diacylglycerol and calcium.
Identifier: GO:0004698
Synonyms: calcium-dependent PKC activity; conventional protein kinase C activity
Parent terms: is a diacylglycerol-dependent serine/threonine kinase activity; is a calcium-dependent protein serine/threonine kinase activity
Aspect: molecular function
Evidence codes: ISS sequence or structural similarity

Genes annotated directly (1):
- prkcbb (protein kinase C, beta b): enables, ISS
